microRNA set: cardiac muscle cell development
Species: Homo sapiens
Database: miEAA, miRPathDB GO Biological process mature

microRNAs (13):
hsa-miR-1-3p, hsa-miR-130a-3p, hsa-miR-140-5p, hsa-miR-144-3p, hsa-miR-199a-3p, hsa-miR-199a-5p, hsa-miR-205-5p, hsa-miR-206, hsa-miR-26a-5p, hsa-miR-34c-5p, hsa-miR-410-3p, hsa-miR-574-3p, hsa-miR-9-5p
